Perinatal anoxic-ischemic brain injury
Homo sapiens, DisGeNET, all sources

UMLS: C0475802
Class: Disease or Syndrome

Score below 0.1, mostly text-mined (7):
CAT, EPO, GPX1, IL1B, NOS2, SOD2, NANOS2
